# Torsades de Pointes

Organism: Rattus norvegicus
Source: Rat Genome Database disease ontology annotations
Evidence codes: ISO sequence orthology

A malignant form of polymorphic ventricular tachycardia that is characterized by HEART RATE between 200 and 250 beats per minute, and QRS complexes with changing amplitude and twisting of the points. The term also describes the syndrome of tachycardia with prolonged ventricular repolarization, long QT intervals exceeding 500 milliseconds or BRADYCARDIA. Torsades de pointes may be self-limited or may progress to VENTRICULAR FIBRILLATION.

Genes annotated directly (10):
- Ank2 (ankyrin 2): ISO from ClinVar PMID:17161064
- Ryr2 (ryanodine receptor 2): ISO from ClinVar PMID:11159936
- Tango2 (transport and golgi organization 2 homolog): ISO from ClinVar PMID:25741868
- Kcnh2 (potassium voltage-gated channel subfamily H member 2): ISO from CTD PMID:15043509
- Scn5a (sodium voltage-gated channel alpha subunit 5): ISO from CTD PMID:12208804; ISO from ClinVar PMID:17161064
- Kcnq1 (potassium voltage-gated channel subfamily Q member 1): ISO from ClinVar PMID:17161064
- Col11a1 (collagen type XI alpha 1 chain): ISO from ClinVar PMID:25741868
- Kcne1 (potassium voltage-gated channel subfamily E regulatory subunit 1): ISO PMID:22100668
- Cyp3a2 (cytochrome P450, family 3, subfamily a, polypeptide 2): ISO from CTD PMID:15875343
- Fbn1 (fibrillin 1): ISO from ClinVar PMID:17657824

Identifier: DOID:9005444
Synonyms: Torsade de Pointes
Parent terms: is a Ventricular Tachycardia
